microRNA set: ADP-ribosylserine hydrolase activity (GO:0140292)
Species: Homo sapiens
Database: miEAA, GO Annotations indirect mature

microRNAs (3):
- hsa-miR-1229-3p
- hsa-miR-130b-5p
- hsa-miR-10a-5p
